Organism: Homo sapiens
Source: DSigDB
Evidence: kinase inhibitor profiling, LINCS panel

Targets (206):
- NEK5: 0.5% of control activity at 10uM
- SBK1: 3.6% of control activity at 10uM
- PRKACB: 1.0% of control activity at 10uM
- SIK1: 0.4% of control activity at 10uM
- IKBKB: 8.4% of control activity at 10uM
- IRAK4: 0.0% of control activity at 10uM
- HIPK4 (homeodomain interacting protein kinase 4): 2.0% of control activity at 10uM
- MARK3: 0.3% of control activity at 10uM
- MAPK8: 0.2% of control activity at 10uM
- CAMKK2: 2.0% of control activity at 10uM
- DMPK: 9.1% of control activity at 10uM
- MAP4K2: 0.2% of control activity at 10uM
- GRK4: 5.6% of control activity at 10uM
- PKN1: 0.3% of control activity at 10uM
- PTK2B: 8.2% of control activity at 10uM
- ZAP70: 7.1% of control activity at 10uM
- SBK3: 1.0% of control activity at 10uM
- DAPK1: 1.2% of control activity at 10uM
- RIPK4: 0.3% of control activity at 10uM
- FLT4: 0.1% of control activity at 10uM
- NEK4 (NIMA related kinase 4): 9.4% of control activity at 10uM
- MAPK6: 5.0% of control activity at 10uM
- AAK1: 3.1% of control activity at 10uM
- MAP2K2: 0.2% of control activity at 10uM
- HIPK3: 3.7% of control activity at 10uM
- NUAK1: 0.0% of control activity at 10uM
- RPS6KA3: 0.5% of control activity at 10uM
- AXL: 1.2% of control activity at 10uM
- NTRK2: 0.5% of control activity at 10uM
- CDKL1: 1.8% of control activity at 10uM
- MUSK: 9.4% of control activity at 10uM
- MAP3K2: 0.3% of control activity at 10uM
- MYLK: 0.1% of control activity at 10uM
- ABL2: 7.8% of control activity at 10uM
- CDK13: 0.4% of control activity at 10uM
- CDKL5: 1.8% of control activity at 10uM
- MAP4K1: 13.0% of control activity at 10uM
- MAP3K20: 12.0% of control activity at 10uM
- TIE1: 2.2% of control activity at 10uM
- PAK6: 11.0% of control activity at 10uM
- CDKL2: 4.7% of control activity at 10uM
- PIP4K2B (phosphatidylinositol-5-phosphate 4-kinase type 2 beta): 0.6% of control activity at 10uM
- AURKC: 0.0% of control activity at 10uM
- FGFR4: 1.8% of control activity at 10uM
- MINK1: 4.2% of control activity at 10uM
- STK10: 4.6% of control activity at 10uM
- SRC (SRC proto-oncogene, non-receptor tyrosine kinase): 4.0% of control activity at 10uM
- PHKG2: 8.9% of control activity at 10uM
- BMPR2 (bone morphogenetic protein receptor type 2): 0.0% of control activity at 10uM
- BMP2K: 0.0% of control activity at 10uM
- TAOK2: 5.3% of control activity at 10uM
- PRKG2: 4.8% of control activity at 10uM
- TAOK1: 0.3% of control activity at 10uM
- MYLK4: 6.8% of control activity at 10uM
- CDK4: 0.4% of control activity at 10uM; 0.3% of control activity at 10uM
- PRKX: 0.2% of control activity at 10uM
- ULK2: 0.3% of control activity at 10uM
- PRKD1 (protein kinase D1): 0.7% of control activity at 10uM
- PAK4: 4.0% of control activity at 10uM
- PRKAA2: 0.5% of control activity at 10uM
- NUAK2: 3.8% of control activity at 10uM
- PRP4K: 5.3% of control activity at 10uM
- MAP3K3: 0.3% of control activity at 10uM
- ULK1: 0.1% of control activity at 10uM
- TTK: 5.0% of control activity at 10uM
- STK11: 3.2% of control activity at 10uM
- ACVR2B: 4.9% of control activity at 10uM
- BRSK2: 5.8% of control activity at 10uM
- HIPK1: 1.2% of control activity at 10uM
- MAP2K5 (mitogen-activated protein kinase kinase 5): 0.6% of control activity at 10uM
- NTRK1: 0.2% of control activity at 10uM
- MARK4: 0.0% of control activity at 10uM
- SRPK2: 5.4% of control activity at 10uM
- FGFR3 (fibroblast growth factor receptor 3): 1.0% of control activity at 10uM; 0.8% of control activity at 10uM
- ACVR2A: 6.4% of control activity at 10uM
- LCK: 3.4% of control activity at 10uM
- NEK9: 4.6% of control activity at 10uM
- MARK1: 0.5% of control activity at 10uM
- PRKD2: 1.7% of control activity at 10uM
- MAP2K4: 0.3% of control activity at 10uM
- PRKCD: 12.0% of control activity at 10uM
- BRSK1: 7.6% of control activity at 10uM
- NEK7 (NIMA related kinase 7): 0.5% of control activity at 10uM
- KDR: 1.8% of control activity at 10uM
- RPS6KA6: 10.0% of control activity at 10uM; 0.6% of control activity at 10uM
- NTRK3: 2.6% of control activity at 10uM
- EIF2AK4 (eukaryotic translation initiation factor 2 alpha kinase 4): 0.7% of control activity at 10uM
- CAMK1: 11.0% of control activity at 10uM
- PRKCQ: 3.6% of control activity at 10uM
- CILK1: 10.0% of control activity at 10uM
- IRAK1: 0.3% of control activity at 10uM
- PDGFRB: 0.0% of control activity at 10uM
- MAP3K11: 0.8% of control activity at 10uM
- STK17B: 2.4% of control activity at 10uM
- MERTK: 0.5% of control activity at 10uM
- PHKG1 (phosphorylase kinase catalytic subunit gamma 1): 2.3% of control activity at 10uM
- CSNK2A1: 0.3% of control activity at 10uM
- NEK3: 6.8% of control activity at 10uM
- RIOK3 (RIO kinase 3): 0.5% of control activity at 10uM
- CDK7: 0.6% of control activity at 10uM
- JAK2 (Janus kinase 2): 0.0% of control activity at 10uM
- BMX: 13.0% of control activity at 10uM
- PDGFRA: 0.1% of control activity at 10uM
- SIK3: 7.0% of control activity at 10uM
- VRK2: 12.0% of control activity at 10uM
- ANKK1 (ankyrin repeat and kinase domain containing 1): 4.3% of control activity at 10uM
- LATS2: 0.0% of control activity at 10uM
- LRRK2: 11.0% of control activity at 10uM; 8.4% of control activity at 10uM
- FLT1 (fms related receptor tyrosine kinase 1): 0.6% of control activity at 10uM
- CSNK2A2: 0.0% of control activity at 10uM
- MAP4K3: 4.6% of control activity at 10uM
- RPS6KA4: 2.1% of control activity at 10uM; 1.0% of control activity at 10uM
- CIT: 0.8% of control activity at 10uM
- PIP4K2C (phosphatidylinositol-5-phosphate 4-kinase type 2 gamma): 2.0% of control activity at 10uM
- RPS6KA1: 4.3% of control activity at 10uM; 13.0% of control activity at 10uM
- ABL1: 0.1% of control activity at 10uM; 0.0% of control activity at 10uM; 0.2% of control activity at 10uM; 11.0% of control activity at 10uM
- STK17A: 0.2% of control activity at 10uM
- MAP4K5 (mitogen-activated protein kinase kinase kinase kinase 5): 9.6% of control activity at 10uM
- RET: 0.1% of control activity at 10uM; 0.2% of control activity at 10uM
- CAMKK1: 8.8% of control activity at 10uM
- ALK: 14.0% of control activity at 10uM
- TBK1: 0.7% of control activity at 10uM
- ITK: 4.5% of control activity at 10uM
- MAP3K13: 9.9% of control activity at 10uM
- IRAK3: 0.7% of control activity at 10uM
- MELK: 2.2% of control activity at 10uM
- TYK2: 0.0% of control activity at 10uM
- MAPK4 (mitogen-activated protein kinase 4): 3.2% of control activity at 10uM
- FGFR1: 0.3% of control activity at 10uM
- STK33: 0.8% of control activity at 10uM
- STK3: 0.5% of control activity at 10uM
- BTK: 5.2% of control activity at 10uM
- MAP3K9: 0.5% of control activity at 10uM
- PLK2: 11.0% of control activity at 10uM
- STK26: 0.4% of control activity at 10uM
- ULK3: 0.1% of control activity at 10uM
- MET: 4.6% of control activity at 10uM; 2.4% of control activity at 10uM; 4.4% of control activity at 10uM
- MAP2K1 (mitogen-activated protein kinase kinase 1): 0.2% of control activity at 10uM
- SRPK3: 6.2% of control activity at 10uM
- BMPR1B: 0.8% of control activity at 10uM
- BLK: 0.6% of control activity at 10uM
- MKNK2: 0.1% of control activity at 10uM
- PIP5K1A: 1.0% of control activity at 10uM
- RIOK1: 0.0% of control activity at 10uM
- TAOK3: 0.1% of control activity at 10uM
- PAK3: 2.6% of control activity at 10uM
- MAPK15: 1.8% of control activity at 10uM
- MAPK10: 0.1% of control activity at 10uM
- MAP3K10: 0.0% of control activity at 10uM
- PLK4 (polo like kinase 4): 0.7% of control activity at 10uM
- DAPK3: 4.0% of control activity at 10uM
- PAK5: 1.6% of control activity at 10uM
- EPHB6: 0.2% of control activity at 10uM
- KIT (KIT proto-oncogene, receptor tyrosine kinase): 0.2% of control activity at 10uM; 2.3% of control activity at 10uM; 15.0% of control activity at 10uM; 0.0% of control activity at 10uM
- CLK1: 13.0% of control activity at 10uM
- MAP3K19: 0.0% of control activity at 10uM
- PRKCE: 0.0% of control activity at 10uM
- TNK1: 1.4% of control activity at 10uM
- NEK6: 0.5% of control activity at 10uM
- DYRK2: 3.4% of control activity at 10uM
- SYK (spleen associated tyrosine kinase): 1.0% of control activity at 10uM
- PKN2: 4.6% of control activity at 10uM
- NEK2 (NIMA related kinase 2): 6.2% of control activity at 10uM
- EGFR: 2.0% of control activity at 10uM
- CHUK: 4.1% of control activity at 10uM
- FGFR2: 4.6% of control activity at 10uM
- RPS6KA2: 4.8% of control activity at 10uM; 7.6% of control activity at 10uM
- JAK1 (Janus kinase 1): 0.3% of control activity at 10uM; 0.2% of control activity at 10uM
- STK24: 2.0% of control activity at 10uM
- MAP4K4: 2.4% of control activity at 10uM
- MARK2: 0.4% of control activity at 10uM
- AURKB: 0.0% of control activity at 10uM
- STK16: 0.6% of control activity at 10uM
- PRKAA1: 0.4% of control activity at 10uM
- PRKD3: 0.5% of control activity at 10uM
- SIK2: 8.0% of control activity at 10uM
- ROCK2 (Rho associated coiled-coil containing protein kinase 2): 0.6% of control activity at 10uM
- MAP3K7: 1.3% of control activity at 10uM
- TEK: 12.0% of control activity at 10uM
- DYRK1A: 12.0% of control activity at 10uM
- JAK3: 0.0% of control activity at 10uM
- CSF1R: 1.4% of control activity at 10uM
- HIPK2: 1.6% of control activity at 10uM
- SRPK1: 4.2% of control activity at 10uM
- TNIK: 0.8% of control activity at 10uM
- GAK (cyclin G associated kinase): 1.4% of control activity at 10uM
- FGR: 13.0% of control activity at 10uM
- MYLK2: 0.4% of control activity at 10uM
- STK4: 12.0% of control activity at 10uM
- RPS6KB1: 3.2% of control activity at 10uM
- FYN: 8.2% of control activity at 10uM
- CLK2: 2.2% of control activity at 10uM
- IKBKE: 4.6% of control activity at 10uM
- AURKA: 1.6% of control activity at 10uM
- MAPK13: 11.0% of control activity at 10uM
- CAMK1D (calcium/calmodulin dependent protein kinase ID): 4.6% of control activity at 10uM
- MAPK9: 0.3% of control activity at 10uM
- CHEK1 (checkpoint kinase 1): 0.4% of control activity at 10uM
- FLT3: 0.1% of control activity at 10uM; 0.0% of control activity at 10uM; 7.0% of control activity at 10uM; 0.2% of control activity at 10uM
- ROCK1: 0.6% of control activity at 10uM
- SLK: 0.4% of control activity at 10uM
- INSRR: 4.8% of control activity at 10uM
- PRKACA: 1.0% of control activity at 10uM
- PTK2: 0.2% of control activity at 10uM
- NIM1K: 0.1% of control activity at 10uM
- PDPK1: 2.4% of control activity at 10uM

Compound: BX-912
